Organism: Schizosaccharomyces pombe
Source: PomBase single-locus phenotype annotations

Genes whose perturbation gives this phenotype (3):
- lsd1 (histone demethylase SWIRM1): lsd1delta (deletion, gel electrophoresis) PMID:23260662
- swi1 (replication fork protection complex subunit Swi1): swi1-111 (unknown, Not assayed or wild type, gel electrophoresis) PMID:26201080
- swi3 (replication fork protection complex subunit Swi3): swi3-146 (unknown, Not assayed or wild type, gel electrophoresis) PMID:26201080

Phenotype: abolished genetic imprinting at mating-type locus
A cellular process phenotype observed in the vegetative growth phase of the life cycle in which genetic imprinting at the mating-type locus does not occur.
Identifier: FYPO:0003080
Synonyms: genetic imprinting at mating-type locus abolished; genetic imprinting at mating-type locus abolished during vegetative growth
Parent terms: is a abnormal genetic imprinting at mating-type locus
